GO term: positive regulation of insulin secretion
Species: Xenopus laevis
Database: Gene Ontology annotations
Description: Any process that activates or increases the frequency, rate or extent of the regulated release of insulin.
Identifier: GO:0032024
Synonyms: up regulation of insulin secretion; up-regulation of insulin secretion; upregulation of insulin secretion
Parent terms: is a positive regulation of protein secretion; is a regulation of insulin secretion; is a positive regulation of peptide hormone secretion
Regulates: positively regulates insulin secretion
Aspect: biological process
Evidence codes: IEA electronic annotation; ISS sequence or structural similarity

Genes annotated directly (3):
- adcy8.L (adenylate cyclase 8 (brain) L homeolog): acts upstream of or within, IEA
- gck.L (glucokinase (hexokinase 4) L homeolog): acts upstream of or within, ISS; IEA
- adcy8.S (adenylate cyclase 8 (brain) S homeolog): acts upstream of or within, IEA
